Gene set: Angiopoietin receptor Tie2-mediated signaling
Species: Homo sapiens
Database: Harmonizome dataset PID Pathways
Link: http://public.ndexbio.org/#/network/ad60647c-6188-11e5-8ac5-06603eb7f303
Set type: pathway
Association: protein-pathway associations from curated pathways
Measurement: association by literature curation

Genes (48):
- AGTR1 (angiotensin II receptor type 1)
- AKT1 (AKT serine/threonine kinase 1)
- ANGPT1 (angiopoietin 1)
- ANGPT2 (angiopoietin 2)
- ANGPT4 (angiopoietin 4)
- BMX (BMX non-receptor tyrosine kinase)
- CDKN1A (cyclin dependent kinase inhibitor 1A)
- CRK (CRK proto-oncogene, adaptor protein)
- DOK2 (docking protein 2)
- ELF1 (E74 like ETS transcription factor 1)
- ELF2 (E74 like ETS transcription factor 2)
- ELK1 (ETS transcription factor ELK1)
- ETS1 (ETS proto-oncogene 1, transcription factor)
- F2 (coagulation factor II, thrombin)
- FES (FES proto-oncogene, tyrosine kinase)
- FGF2 (fibroblast growth factor 2)
- FN1 (fibronectin 1)
- FOXO1 (forkhead box O1)
- FYN (FYN proto-oncogene, Src family tyrosine kinase)
- GRB14 (growth factor receptor bound protein 14)
- GRB2 (growth factor receptor bound protein 2)
- GRB7 (growth factor receptor bound protein 7)
- ITGA5 (integrin subunit alpha 5)
- ITGB1 (integrin subunit beta 1)
- MAPK1 (mitogen-activated protein kinase 1)
- MAPK14 (mitogen-activated protein kinase 14)
- MAPK3 (mitogen-activated protein kinase 3)
- MAPK8 (mitogen-activated protein kinase 8)
- MMP2 (matrix metallopeptidase 2)
- NCK1 (NCK adaptor protein 1)
- NFKB1 (nuclear factor kappa B subunit 1)
- NOS3 (nitric oxide synthase 3)
- PAK1 (p21 (RAC1) activated kinase 1)
- PIK3CA (phosphatidylinositol-4,5-bisphosphate 3-kinase catalytic subunit alpha)
- PIK3R1 (phosphoinositide-3-kinase regulatory subunit 1)
- PLD2 (phospholipase D2)
- PLG (plasminogen)
- PTPN11 (protein tyrosine phosphatase non-receptor type 11)
- PXN (paxillin)
- RAC1 (Rac family small GTPase 1)
- RASA1 (RAS p21 protein activator 1)
- RELA (RELA proto-oncogene, NF-kB subunit)
- RPS6KB1 (ribosomal protein S6 kinase B1)
- SHC1 (SHC adaptor protein 1)
- STAT5A (signal transducer and activator of transcription 5A)
- STAT5B (signal transducer and activator of transcription 5B)
- TEK (TEK receptor tyrosine kinase)
- TNF (tumor necrosis factor)
